Organism: Homo sapiens
Source: CellMarker 2.0
Tissue: Neocortex
Condition: normal

Marker genes (1):
- ZIC3 (Zic family zinc finger 3): experiment (PMID 34616070)

Cell type: Brain cell, Neocortex
Papers: An atlas of cortical arealization identifies dynamic molecular signatures. Nature 2021 (PMID 34616070)
